Organism: Homo sapiens
Source: TransmiR v3, ChIP-seq

Level 1: binding at a predicted promoter (207):
hsa-mir-1281, hsa-mir-10392, hsa-mir-34a, hsa-mir-606, hsa-mir-146b, hsa-mir-651, hsa-mir-1302-9, hsa-mir-10397, hsa-mir-7974, hsa-mir-8076, hsa-mir-4757, hsa-mir-7845, hsa-mir-12136, hsa-mir-3134, hsa-mir-505, hsa-mir-4785, hsa-mir-3178, hsa-mir-10523, hsa-mir-4515, hsa-mir-4796, hsa-mir-98, hsa-mir-1199, hsa-mir-4677, hsa-mir-3124, hsa-mir-568,
hsa-mir-12115, hsa-mir-7-2, hsa-mir-8075, hsa-mir-10396a, hsa-mir-3188, hsa-mir-1301, hsa-mir-1271, hsa-mir-6770-2, hsa-mir-4728, hsa-mir-3139, hsa-mir-4716, hsa-mir-6821, hsa-mir-23b, hsa-mir-26a-1, hsa-mir-6892, hsa-mir-2861, hsa-mir-661, hsa-mir-1179, hsa-mir-1234, hsa-mir-1302-2, hsa-mir-27b, hsa-mir-4659a, hsa-mir-6772, hsa-mir-6886, hsa-mir-6083,
hsa-mir-4442, hsa-mir-4669, hsa-mir-618, hsa-mir-33b, hsa-mir-658, hsa-mir-6730, hsa-mir-3180-3, hsa-mir-6724-3, hsa-mir-548v, hsa-mir-6796, hsa-mir-5692c-2, hsa-mir-3200, hsa-mir-6132, hsa-mir-5696, hsa-mir-3975, hsa-mir-6857, hsa-mir-10393, hsa-mir-4486, hsa-mir-4667, hsa-mir-6724-2, hsa-mir-3155a, hsa-mir-9898, hsa-mir-617, hsa-mir-197, hsa-mir-3184,
hsa-mir-5703, hsa-mir-6073, hsa-mir-12128, hsa-mir-5693, hsa-mir-7846, hsa-mir-6724-4, hsa-mir-4800, hsa-mir-6081, hsa-mir-3180-1, hsa-mir-6529, hsa-mir-5584, hsa-mir-6737, hsa-mir-5002, hsa-mir-4309, hsa-mir-3921, hsa-mir-629, hsa-mir-3180-4, hsa-mir-4767, hsa-mir-9903, hsa-mir-24-1, hsa-mir-4444-1, hsa-mir-548f-3, hsa-mir-10525, hsa-mir-10396b, hsa-mir-3649,
hsa-mir-4678, hsa-mir-219a-1, hsa-mir-11401, hsa-mir-6777, hsa-mir-639, hsa-mir-6784, hsa-mir-6842, hsa-mir-12121, hsa-mir-1538, hsa-mir-6511a-2, hsa-mir-10398, hsa-mir-548n, hsa-mir-4726, hsa-mir-4258, hsa-mir-6823, hsa-mir-5188, hsa-mir-1288, hsa-mir-604, hsa-mir-4638, hsa-mir-4733, hsa-mir-626, hsa-mir-4514, hsa-mir-3190, hsa-mir-4522, hsa-mir-6724-1,
hsa-mir-9-1, hsa-mir-4793, hsa-mir-190a, hsa-mir-6090, hsa-mir-3908, hsa-mir-3678, hsa-mir-4751, hsa-mir-4712, hsa-mir-3143, hsa-mir-3960, hsa-mir-8089, hsa-mir-613, hsa-mir-12119, hsa-mir-5087, hsa-mir-10399, hsa-mir-455, hsa-mir-4754, hsa-mir-12130, hsa-mir-933, hsa-mir-4508, hsa-mir-1183, hsa-mir-548e, hsa-mir-10394, hsa-mir-3913-2, hsa-mir-129-2,
hsa-mir-6799, hsa-mir-12127, hsa-mir-4530, hsa-mir-3661, hsa-mir-1976, hsa-mir-1302-10, hsa-mir-338, hsa-mir-6833, hsa-mir-2355, hsa-mir-3180-2, hsa-mir-4734, hsa-mir-1250, hsa-mir-3913-1, hsa-mir-5187, hsa-mir-12132, hsa-mir-342, hsa-mir-657, hsa-mir-6788, hsa-mir-6859-2, hsa-mir-1843, hsa-mir-3671, hsa-mir-6746, hsa-mir-5194, hsa-mir-6798, hsa-mir-3688-2,
hsa-mir-6745, hsa-mir-938, hsa-mir-5787, hsa-let-7f-2, hsa-mir-6782, hsa-mir-1302-3, hsa-mir-3648-2, hsa-mir-6129, hsa-mir-26b, hsa-mir-4660, hsa-mir-4737, hsa-mir-10400, hsa-mir-3648-1, hsa-mir-1303, hsa-mir-101-1, hsa-mir-21, hsa-mir-6854, hsa-mir-5004, hsa-mir-3650, hsa-mir-1289-1, hsa-mir-4795, hsa-mir-563, hsa-mir-6089-1, hsa-mir-6505, hsa-mir-4520-2,
hsa-mir-1184-1, hsa-mir-320e, hsa-mir-7112, hsa-mir-670, hsa-mir-10401, hsa-mir-3609, hsa-mir-12122

Level 2: binding at a promoter supported by high-throughput data (537):
hsa-let-7a-1, hsa-let-7d, hsa-let-7f-1, hsa-let-7g, hsa-let-7i, hsa-mir-101-2, hsa-mir-103a-1, hsa-mir-103a-2, hsa-mir-107, hsa-mir-1180, hsa-mir-1181, hsa-mir-1226, hsa-mir-1227, hsa-mir-1228, hsa-mir-1233-1, hsa-mir-1233-2, hsa-mir-1236, hsa-mir-1237, hsa-mir-1238, hsa-mir-1244-1, hsa-mir-1248, hsa-mir-1254-1, hsa-mir-1255a, hsa-mir-1255b-2, hsa-mir-1256,
hsa-mir-126, hsa-mir-1266, hsa-mir-1268b, hsa-mir-1273c, hsa-mir-1273d, hsa-mir-1273f, hsa-mir-1273g, hsa-mir-1276, hsa-mir-1278, hsa-mir-128-1, hsa-mir-1284, hsa-mir-1285-1, hsa-mir-1287, hsa-mir-1290, hsa-mir-1291, hsa-mir-1292, hsa-mir-1293, hsa-mir-1294, hsa-mir-1296, hsa-mir-1302-11, hsa-mir-1302-4, hsa-mir-1304, hsa-mir-1306, hsa-mir-1307, hsa-mir-130b,
hsa-mir-1322, hsa-mir-1343, hsa-mir-140, hsa-mir-142, hsa-mir-146a, hsa-mir-148b, hsa-mir-151a, hsa-mir-1537, hsa-mir-1539, hsa-mir-15a, hsa-mir-16-1, hsa-mir-17, hsa-mir-182, hsa-mir-1825, hsa-mir-183, hsa-mir-188, hsa-mir-18a, hsa-mir-1908, hsa-mir-1909, hsa-mir-191, hsa-mir-1914, hsa-mir-1915, hsa-mir-192, hsa-mir-193a, hsa-mir-194-2,
hsa-mir-19a, hsa-mir-19b-1, hsa-mir-20a, hsa-mir-210, hsa-mir-2110, hsa-mir-22, hsa-mir-224, hsa-mir-2276, hsa-mir-2277, hsa-mir-2278, hsa-mir-23a, hsa-mir-24-2, hsa-mir-2467, hsa-mir-27a, hsa-mir-28, hsa-mir-2909, hsa-mir-301b, hsa-mir-3064, hsa-mir-30b, hsa-mir-30c-1, hsa-mir-30d, hsa-mir-30e, hsa-mir-3115, hsa-mir-3116-1, hsa-mir-3121,
hsa-mir-3122, hsa-mir-3125, hsa-mir-3127, hsa-mir-3128, hsa-mir-3130-2, hsa-mir-3132, hsa-mir-3133, hsa-mir-3136, hsa-mir-3137, hsa-mir-3138, hsa-mir-3140, hsa-mir-3142, hsa-mir-3146, hsa-mir-3150a, hsa-mir-3153, hsa-mir-3158-1, hsa-mir-3162, hsa-mir-3163, hsa-mir-3164, hsa-mir-3170, hsa-mir-3173, hsa-mir-3176, hsa-mir-3177, hsa-mir-3179-1, hsa-mir-3179-4,
hsa-mir-3189, hsa-mir-3191, hsa-mir-3192, hsa-mir-3193, hsa-mir-32, hsa-mir-320a, hsa-mir-324, hsa-mir-326, hsa-mir-33a, hsa-mir-340, hsa-mir-345, hsa-mir-3605, hsa-mir-3611, hsa-mir-3613, hsa-mir-3614, hsa-mir-3615, hsa-mir-3618, hsa-mir-362, hsa-mir-3620, hsa-mir-3646, hsa-mir-3651, hsa-mir-3652, hsa-mir-3653, hsa-mir-3654, hsa-mir-3655,
hsa-mir-3657, hsa-mir-3658, hsa-mir-365b, hsa-mir-3662, hsa-mir-3677, hsa-mir-3679, hsa-mir-3680-1, hsa-mir-3680-2, hsa-mir-3684, hsa-mir-3691, hsa-mir-3692, hsa-mir-375, hsa-mir-378d-2, hsa-mir-378j, hsa-mir-3909, hsa-mir-3912, hsa-mir-3916, hsa-mir-3917, hsa-mir-3922, hsa-mir-3936, hsa-mir-3939, hsa-mir-3940, hsa-mir-3941, hsa-mir-3942, hsa-mir-3944,
hsa-mir-423, hsa-mir-425, hsa-mir-4257, hsa-mir-4263, hsa-mir-4285, hsa-mir-4295, hsa-mir-4306, hsa-mir-4308, hsa-mir-4315-1, hsa-mir-4315-2, hsa-mir-4320, hsa-mir-4326, hsa-mir-4422, hsa-mir-4424, hsa-mir-4434, hsa-mir-4438, hsa-mir-4440, hsa-mir-4441, hsa-mir-4448, hsa-mir-4449, hsa-mir-4453, hsa-mir-4458, hsa-mir-4459, hsa-mir-4467, hsa-mir-4469,
hsa-mir-4470, hsa-mir-4479, hsa-mir-4485, hsa-mir-4498, hsa-mir-4499, hsa-mir-4503, hsa-mir-4504, hsa-mir-4506, hsa-mir-4511, hsa-mir-4512, hsa-mir-4517, hsa-mir-4519, hsa-mir-452, hsa-mir-4523, hsa-mir-4534, hsa-mir-4632, hsa-mir-4633, hsa-mir-4635, hsa-mir-4639, hsa-mir-4642, hsa-mir-4644, hsa-mir-4646, hsa-mir-4647, hsa-mir-4648, hsa-mir-4651,
hsa-mir-4654, hsa-mir-4655, hsa-mir-4657, hsa-mir-4658, hsa-mir-4663, hsa-mir-4666a, hsa-mir-4668, hsa-mir-4672, hsa-mir-4676, hsa-mir-4680, hsa-mir-4681, hsa-mir-4684, hsa-mir-4685, hsa-mir-4690, hsa-mir-4691, hsa-mir-4695, hsa-mir-4699, hsa-mir-4700, hsa-mir-4706, hsa-mir-4707, hsa-mir-4709, hsa-mir-4720, hsa-mir-4721, hsa-mir-4722, hsa-mir-4723,
hsa-mir-4724, hsa-mir-4725, hsa-mir-4727, hsa-mir-4730, hsa-mir-4738, hsa-mir-4741, hsa-mir-4742, hsa-mir-4743, hsa-mir-4744, hsa-mir-4748, hsa-mir-4749, hsa-mir-4750, hsa-mir-4753, hsa-mir-4755, hsa-mir-4761, hsa-mir-4762, hsa-mir-4765, hsa-mir-4771-2, hsa-mir-4774, hsa-mir-4775, hsa-mir-4777, hsa-mir-4779, hsa-mir-4782, hsa-mir-4784, hsa-mir-4786,
hsa-mir-4797, hsa-mir-4804, hsa-mir-484, hsa-mir-491, hsa-mir-4999, hsa-mir-499a, hsa-mir-5000, hsa-mir-5001, hsa-mir-5006, hsa-mir-5009, hsa-mir-500a, hsa-mir-500b, hsa-mir-501, hsa-mir-5010, hsa-mir-502, hsa-mir-5047, hsa-mir-5088, hsa-mir-5089, hsa-mir-5090, hsa-mir-5091, hsa-mir-5094, hsa-mir-5095, hsa-mir-5096, hsa-mir-532, hsa-mir-544b,
hsa-mir-548ac, hsa-mir-548am, hsa-mir-548aq, hsa-mir-548ar, hsa-mir-548at, hsa-mir-548aw, hsa-mir-548bb, hsa-mir-548d-1, hsa-mir-548k, hsa-mir-548o-2, hsa-mir-550a-1, hsa-mir-550a-2, hsa-mir-550a-3, hsa-mir-553, hsa-mir-554, hsa-mir-555, hsa-mir-556, hsa-mir-558, hsa-mir-5581, hsa-mir-5582, hsa-mir-5585, hsa-mir-5587, hsa-mir-5588, hsa-mir-559, hsa-mir-562,
hsa-mir-564, hsa-mir-5687, hsa-mir-5690, hsa-mir-5697, hsa-mir-5706, hsa-mir-576, hsa-mir-578, hsa-mir-579, hsa-mir-580, hsa-mir-581, hsa-mir-583, hsa-mir-586, hsa-mir-589, hsa-mir-590, hsa-mir-591, hsa-mir-593, hsa-mir-601, hsa-mir-6070, hsa-mir-6075, hsa-mir-6079, hsa-mir-608, hsa-mir-611, hsa-mir-612, hsa-mir-6125, hsa-mir-616,
hsa-mir-619, hsa-mir-621, hsa-mir-623, hsa-mir-624, hsa-mir-625, hsa-mir-627, hsa-mir-628, hsa-mir-630, hsa-mir-632, hsa-mir-634, hsa-mir-635, hsa-mir-636, hsa-mir-637, hsa-mir-638, hsa-mir-640, hsa-mir-641, hsa-mir-643, hsa-mir-644a, hsa-mir-647, hsa-mir-648, hsa-mir-6501, hsa-mir-6506, hsa-mir-6508, hsa-mir-6509, hsa-mir-6511a-1,
hsa-mir-6511b-2, hsa-mir-6512, hsa-mir-6513, hsa-mir-6514, hsa-mir-6515, hsa-mir-6516, hsa-mir-659, hsa-mir-660, hsa-mir-664a, hsa-mir-671, hsa-mir-6717, hsa-mir-6721, hsa-mir-6727, hsa-mir-6728, hsa-mir-6729, hsa-mir-6732, hsa-mir-6733, hsa-mir-6734, hsa-mir-6735, hsa-mir-6736, hsa-mir-6739, hsa-mir-6740, hsa-mir-6741, hsa-mir-6742, hsa-mir-6743,
hsa-mir-6747, hsa-mir-6748, hsa-mir-6749, hsa-mir-6750, hsa-mir-6751, hsa-mir-6752, hsa-mir-6753, hsa-mir-6754, hsa-mir-6755, hsa-mir-6756, hsa-mir-6758, hsa-mir-6759, hsa-mir-6761, hsa-mir-6762, hsa-mir-6766, hsa-mir-6767, hsa-mir-6769a, hsa-mir-6770-1, hsa-mir-6770-3, hsa-mir-6773, hsa-mir-6775, hsa-mir-6776, hsa-mir-6778, hsa-mir-6779, hsa-mir-6780a,
hsa-mir-6780b, hsa-mir-6781, hsa-mir-6783, hsa-mir-6785, hsa-mir-6786, hsa-mir-6787, hsa-mir-6789, hsa-mir-6790, hsa-mir-6791, hsa-mir-6793, hsa-mir-6797, hsa-mir-6800, hsa-mir-6801, hsa-mir-6802, hsa-mir-6803, hsa-mir-6804, hsa-mir-6805, hsa-mir-6806, hsa-mir-6807, hsa-mir-6808, hsa-mir-6809, hsa-mir-6810, hsa-mir-6812, hsa-mir-6814, hsa-mir-6816,
hsa-mir-6817, hsa-mir-6818, hsa-mir-6819, hsa-mir-6820, hsa-mir-6822, hsa-mir-6824, hsa-mir-6825, hsa-mir-6826, hsa-mir-6827, hsa-mir-6830, hsa-mir-6832, hsa-mir-6835, hsa-mir-6836, hsa-mir-6837, hsa-mir-6838, hsa-mir-6840, hsa-mir-6843, hsa-mir-6844, hsa-mir-6845, hsa-mir-6846, hsa-mir-6847, hsa-mir-6848, hsa-mir-6849, hsa-mir-6850, hsa-mir-6852,
hsa-mir-6853, hsa-mir-6855, hsa-mir-6856, hsa-mir-6859-1, hsa-mir-6859-3, hsa-mir-6861, hsa-mir-6862-1, hsa-mir-6862-2, hsa-mir-6864, hsa-mir-6865, hsa-mir-6866, hsa-mir-6868, hsa-mir-6869, hsa-mir-6870, hsa-mir-6871, hsa-mir-6874, hsa-mir-6877, hsa-mir-6879, hsa-mir-6881, hsa-mir-6882, hsa-mir-6885, hsa-mir-6888, hsa-mir-6889, hsa-mir-6890, hsa-mir-6893,
hsa-mir-6894, hsa-mir-6895, hsa-mir-7-1, hsa-mir-7106, hsa-mir-7109, hsa-mir-7110, hsa-mir-7111, hsa-mir-7113, hsa-mir-7114, hsa-mir-7150, hsa-mir-7161, hsa-mir-744, hsa-mir-760, hsa-mir-761, hsa-mir-762, hsa-mir-765, hsa-mir-766, hsa-mir-769, hsa-mir-7703, hsa-mir-7704, hsa-mir-7705, hsa-mir-7706, hsa-mir-7851, hsa-mir-7976, hsa-mir-8055,
hsa-mir-8066, hsa-mir-8072, hsa-mir-8077, hsa-mir-8086, hsa-mir-877, hsa-mir-922, hsa-mir-92a-1, hsa-mir-939, hsa-mir-940, hsa-mir-943, hsa-mir-95, hsa-mir-96

Transcription factor: NONO (non-POU domain containing octamer binding)
